Gene list: PMC12486367-Supplementary_Data2.pdf-227-ZNF576_ZNF576
Species: Homo sapiens
Database: Harmonizome dataset Rummagene Transcription Factor Associations 2026
Study: PMC12486367
Set type: transcription factor
Association: gene-transcription factor associations from automated text-mining of biomedical literature
Measurement: association by text-mining

Genes (59):
TMOD2, ATP1B2, LSM14B, EEA1, SERGEF, TBC1D15, CNNM2, MORN4, KITLG, ADRA2A, ANGPTL1, PHF21A, MTR, HSPH1, TUBGCP6, PCDHGB4, NAV1, AP5M1, TUBD1, FIP1L1, PAK4, BCHE, TMC8, TP53RK, EMG1,
MTRES1, AK9, P2RY8, CORO6, YES1, ZNF808, NSDHL, PSME2, PHF19, SAP130, CDC27, DPM1, IL18RAP, THEMIS, PIK3R5, CCDC88A, RPUSD3, TMEM74B, SP100, MCTP1, LYL1, ITGA8, SOX9, DEPDC5, CD28,
UBE2E3, FBXL15, TICAM1, TTC33, IPO8, SYNJ2BP, NIPSNAP2, MTF2, CRYGS
